Factor: HIC1 (HIC ZBTB transcriptional repressor 1)
Organism: Homo sapiens
Source: GTRD 20.06 (part 2 of 2)
Method: at least one ChIP-seq meta-cluster of the factor in the promoter, -1000 to +100 bp from the transcription start site

Bound genes, continued:
FOXP4-AS1, ENSG00000279656, CNP, NME7, ABTB2, BEGAIN, NOCT, PRPF39, STT3B, GNLY, PDLIM2, TTLL13, BRWD1, AL360012.1, ENSG00000235058, SNORD17, SPRY1, FBXL14, AC022509.3, ENSG00000168630, PYCARD-AS1, PEX5, FAM3C, PTGES3L-AARSD1, SCARNA17,
ERI2, LMO7, SOAT1, RIPK4, BLTP3B-DT, SLC41A2, ST6GALNAC2, MYOM3, RBMS1, NDUFAF7, TCAP, GSDMD, REC8, H4C13, POLI, CPNE2, ZNRF1, LMNA, MIR4425, UBE2E1, PLP2, ACAA2, USP3, TMTC2, SCP2,
AKT3, PRKACA, IKZF3, LARP1B, MTHFD1L, PLIN2, AC013565.3, SNN, POLR1A, MAP4K2, ENSG00000255145, MYC, ISG15, CYFIP2, HIF1A-AS3, NFE2L3, SLC25A20, SUB1, PON2, TRIP4, BHLHE40, ZDHHC17, GBA2, TASOR2, GPBP1L1,
AL365273.1, ENSG00000151067, NAMPT-AS1, CLDND2, SLFN5, MORF4L1, ZNF583, ZMYND12, ARHGEF1, RBCK1, ALDH3A2, CILK1, LOC101928796, CACNB2, PIK3CA-DT, OLMALINC, TBC1D24, REXO5, SLC22A5, FNBP1L, AC004771.3, CCDC12, ENSG00000182621, CAMK1D, NFE2L2,
NIBAN2, ENSG00000258623, RHBDD1, ENSG00000227946, ACBD4, PLEKHA3, RFX2, PPAN-P2RY11, TP53BP1, CDC37L1, SMARCD3, HNRNPL, AC100861.2, ENSG00000262879, AL365295.1, AC022007.1, AL121845.4, GPD1L, TEX30, ENSG00000245526, SPRY2, ACOXL, ENSG00000186854, CNGA1, ARFIP1,
CLPX, IER2, PTGER4, MYO5A, ENPP4, ELK1, PDP2, MTHFD2L, MX1, ADARB2, FLYWCH2, C5orf63, PRSS22, NLRC5, EPS8, CCR5, ARV1, QDPR, CCDC88B, AP001178.1, AL109945.1, C1QTNF6, INKA2, GPR176, SSPN-AS1,
PVR, MIR3180-5, TNRC6B, ANKAR, LZTS2, UCHL1-DT, GLI3, CLN3, LINC01134, IRF7, AL137779.1, PNRC1, RHPN1-AS1, FST, NLRP1, TBILA, RALGDS, ANKS1B, TPR, ENSG00000278144, SLA, HDAC4, ATP6V0E2, GSTK1, PARK7,
FAM174C, DMTN, DUSP14, LEPROT, FAR2, C8orf58, ZRANB3, ENSG00000260007, LINC02757, TIMP2, MKLN1-AS, MTRR, INTS10, EHBP1L1, DUSP28, ING5, MIR3934, NEK6, RN7SL600P, PRELID2, FAM167A, TBKBP1, AC005225.2, ENSG00000263884, AL035701.1,
KCNK6, INHA, DCAF8, ZNF816, ENSG00000197099, NRP2, MGAT5, ENSG00000233410, HEG1, SMG5, DTWD2, RPL34P6, DHH-AS1, SNORA10, ENSG00000156273, MARVELD2, ALG5, LINC01679, LCN10, CTDP1, GAPDH, TRBJ2-2, DDR1, SP6, EPM2A,
SLC31A1, C11orf24, TMEM18, ZC3H6, MT1X, LMNTD2, FBXW11, RHEB, LOC101929566, TMEM171, CCNI, LPIN2, CD83, BAG6, TPK1, RSRP1, NFAT5, TRMT9B, TCP11L1, TNPO1, CCDC88C, AC009159.1, ARSB, MIR4493, NQO2,
SLC9A7, SNRNP25, SNX10, ZNF408, OSBPL8, ENSG00000259347, GYG1, ENSG00000263709, ENSG00000259354, TACC1, SERTAD2, CIDEB, MCOLN3, KLRD1, ZCCHC24, Z93930.2, DPY19L1, ENSG00000261423, ENSG00000159216, ENSG00000250770, MSI2, OCIAD2, MAFF, TMUB2, PSME1,
HELZ, ENSG00000220804, SIPA1, ZNF395, MAP3K14, SVIL, AC009812.1, ENSG00000239523, ENSG00000164393, TRANK1, CEP70, DOK1, TLK2, ENSG00000257336, ENSG00000272772, ENSG00000283679, EXOSC8P1, BLCAP, NTRK1, FOXN3, S1PR4, SCARNA13, TMEM187, CNNM4, TP53BP2,
ANKS6, TENT4A, NOL4L, ANKRD28, SPN, TM4SF5, AVPR1B, PCED1B-AS1, TMEM230, ARID1A, ENSG00000259641, SOX12, TTYH3, ENSG00000253669, TUBA4B, SLC35C1, RHBDL3, AC004817.1, VPS35L, BMAL2, RER1, SLC4A5, TYMS, ARID3B, CMTM3,
ENOPH1, SP140, ENSG00000257221, SPX, SP110, ENSG00000238045, HYLS1, ERLIN2, AC002310.4, TPTE2-AS1, CYTH4, BCAR1, HERC3, PTPRCAP, CISH, UPP2, FAIM2, SPATA2L, AC022762.2, PIGV, RHOH, AC090587.2, LETM2, TMEM140, CORO7,
LINC02014, RWDD3-DT, DNPEP, ENSG00000170919, KLHL6, AC022364.1, STX16, LINS1, WDR62, AC069185.1, SLC1A4, ISLR2, PPP1R3C, ENSG00000283563, MIR7848, DUSP2, SIGLEC15, SIGLEC12, LINC03143, TRAF2, LINC02029, MIR6876, NGRN, ENSG00000253477, ENSG00000205361,
LINC01336, MRPL44, RASSF2, SNAP47, ANKRD10, TTL, ENDOD1, PRSS56, SMG9, POGK, LOC124901355, TENT4B, LOC105376805, CDKN1A, TMEM266, AC010333.3, MYEOV, UBE2S, S100A10, CENPU, LOC124900324, ENSG00000240875, NOG, USP3-AS1, PCTP,
SPAG1, EEF1A1, ZACN, GOLGA8B, ENSG00000272967, ENSG00000223401, PPARA, SRBD1, TJP1, LRRC32, MLX, MDH2, TRAK1, GCLM, TMEM62, EMP1, ENSG00000267239, ENSG00000262539, PER2, TREML2, COL9A2, ENSG00000275674, KNOP1, FBF1, TOMM22,
PRKAR2A-AS1, SPTLC2, C3orf80, TRAJ22, ZNF641, FOXD1, ANP32B, ENSG00000251405, MIR550B1, ENSG00000231170, ARHGAP9, ZBED4, ECE1, NAA40, AL356441.1, AL161772.1, RNU6-563P, MIR3202-1, ALG3, MFSD12, LINC02280, SLC34A1, ENSG00000282682, FRG1HP, ENSG00000263682,
COL18A1, BCL6B, ENSG00000280129, NBEA, ENSG00000280607, TGFBR3L, ZC3H4, ELF4, ASPHD1, MPI, NDUFV3, NTNG2, AZI2, ENSG00000232412, ENSG00000237276, LOC124900414, GPN1, CPD, KLHL29, APOBEC3H, CROT, SUPT4H1, RPH3AL-AS1, TEX9, CSGALNACT1,
PLSCR1, UBALD2, CPPED1, SIDT2, ROCK1, ENSG00000215811, EHD4, LOXL3, CACNA1F, DUSP22, WWTR1-AS1, DGKD, SET, TMEM11-DT, TH2LCRR, SNAP25, ENKUR, DIAPH1, UBE2D3, ENSG00000258404, HCG11, HDAC5, CHD3, ETV6, FAM78A,
USHBP1, MSANTD2, ENSG00000276362, ST3GAL6, HSD52, ENSG00000256007, BNIP3P39, MIR4492, PRKCB, BRF1, ARHGEF7, NDEL1, ITGAD, RHBDF2, AMH, UFSP1, TIFA, HDAC7, DNAJC27, AC005256.1, BRD2, MFSD1, ZDHHC9, ARHGAP21, IQCC,
VPS13D, APEX1, PISD, SEMA3C, OTUD4, YAE1, FAU, AUTS2, RGS9BP, TBL3, NCR2, ZBTB32, SNORD3J, IFT25, NECAP1, RIPK2, DTNB, TOMM70, AL592166.1, COMMD6, MISFA, C6orf120, LNP1, ENSG00000270282, CENPF,
CUTALP, ANKRD36B, DLC1, KBTBD2, SPATC1L, SH3YL1, ENSG00000225069, ADAM10, TCF25, IKZF2, COX7CP3, APOL3, HS3ST1, LOC105372295, GRHL1, FOXO1, IGHV1-2, AL358781.1, LINC02862, RPL6, POLR2E, UROS, TMEM161B, MZF1, NBN,
C1orf56, PANX1, ENSG00000265690, RELL1, NPAS1, LINC02273, ANKRD13C-DT, HOXB3, SETDB2, AK7, BIRC5, NGLY1, SNURF, RNU6-1231P, HSPA2-AS1, NFATC3, PDXDC2P, CTSB, PNPLA2, C19orf38, IRF2-DT, GAD2, KIF26B, CMTM8, PRDM8,
KCNC3, IL7R, MAZ, FCHO2, AC080013.5, SANBR, MMP9, PRKAB1, SCMH1-DT, CUTA, HM13-AS1, CYGB, ENSG00000279907, SQSTM1, ENSG00000225513, ENSG00000246877, PI16, AC005224.1, MET, ITGAE, AC087289.5, ITPRIP, SPIN4, HLA-DMB, AC135178.4,
IL2RB, AC139768.1, ENSG00000267312, UACA, KLHDC2, TUT4, CLCF1, MSANTD2-AS1, AC112907.3, GNG2, PRICKLE3, STAT6, AKAP7, SFMBT1, ENSG00000225760, RPS6, ENSG00000266913, GALNT14, EBP, AC136475.5, AP001046.1, GGA3, ENSG00000145979, PHTF2, ERCC6L2-AS1,
ASAH1, RASSF6, ENSG00000229015, AC104695.3, MGST2, KIR3DX1, CYCS, AC087521.3, STMN3, CASK, APLF, SAAL1, MTIF3, NRIP3-DT, ENSG00000257135, DHODH, ATP13A4, ENSG00000233058, ITGA11, PTPN7, MREG, PRMT2IP, LST1, MAPK13, AC022098.2,
GPT2, SETDB1, LOC124904522, SH2D5, IGSF8, HOXD8, ARAP2-AS1, GRK6, N4BP3, PATJ, UQCC6, GIHCG, AC145207.2, ENSG00000173366, LBR, KLKP1, CSRP1, MOB3A, CTSD, SUPT5H, DNASE1L3, ZNF530, IRF3, LINC02470, PSTPIP1,
PHACTR4, CYP51A1, ARHGEF37, MZT2A, ME3, ITGB1BP1, BCL6, COG3, AL139246.4, TTC19, ENSG00000226212, MXI1, DNM3, PROSER1, ZFYVE28, ENSG00000278966, AP003419.2, CNR2, LRRFIP2, ETF1, ENSG00000230385, ABCC3, GNAI2, RNF103, ENSG00000267322,
PCOLCE, RSPH1, AP3D1, ENSG00000248884, SASH3, SLC7A6, EPB41, ENSG00000205018, WDR25, BCL2L12, AC104461.1, SMIM2-AS1, GADD45B, AP001269.4, ZAR1L, STPG1, SPATA17, AFF3, TRAM2, ATP10A, NINJ2, ENSG00000279673, CCDC91, ZNF575, TRPV3,
RPL5P24, KATNAL1, DHRS4-AS1, ENSG00000280122, FBP1, AP001437.1, PRSS27, MFNG, LCP2, AC010271.2, AP003472.2, IL5, SLC2A1, LINC00629, U62317.1, PIK3R1, MIR4471, SENCR, ENTPD7, GPR160, RPL32P23, DAPP1, KLRK1, AL450468.2, PGGT1B,
ALYREF, NDUFA6-DT, ZC3H12D, ESPN, APPL2, ATP6V1E2, HDLBP, INO80E, RAB11FIP1, PHACTR2, TSLIG3C, SCAANT1, CTNNB1, SBNO2, TOM1L2, SLC16A6, NCR3LG1, TRAF3IP2-AS1, ANKIB1, NDRG1, ENSG00000259595, LOC124901990, ENSG00000237298, YPEL3-DT, KLC1,
AIF1L, HIVEP1, ELK4, PRNP, PFN1, CUL4B, PI4K2B, LOC124904917, ZBTB14, PMEPA1, POU2AF1, APOBEC3B, ENSG00000244560, UTRN, TICAM2, ENSG00000226822, DERA, AC087276.2, AC009126.1, TBL1XR1, CD200R1L, CENPT, SNHG31, MELTF-AS1, GLYCTK,
MYCBP2, SERPINI1, UBE2Q2P1, TOB1, PLEKHH2, HM13, PDIA5, LMAN1L, SNRNP70, HRAS, ENSG00000227671, FBXL8, DYDC1, SLC25A4, WIPF1, PDP1, ABHD5, TMEM123-DT, PASK, VPS29, XPNPEP1, ARHGEF39, AL512288.1, IVNS1ABP, RWDD3,
CD27, JRKL, CA5B, MIR4795, HHAT, LINC02274, NT5E, ZNF263, TMC8, TTC38, PRSS16, UBE2J1, AEBP2, TLR9, ANKRD53, DSE, HMGCR, ENSG00000267764, PAFAH1B1, AMPD2, MRC2, PPFIBP2, AC145124.1, UEVLD, H1-1,
PRECSIT, DTNA, C16orf86, ENSG00000255966, TMEM69, CXCR3, OGG1, C6orf62, TNFRSF14, TM9SF2, DYNLT1, INPP5D, AC128687.2, IGFLR1, DHRS4, SLC35B3, ENSG00000229931, NUMA1, TNFSF13, PDK4, TRIM14, SNX33, TBC1D2B, FXYD2, ANKRD36,
ZFAND5, CYBA, KDM5B, ENSG00000279422, FABP5P5, LSP1P4, AL392046.1, AGFG2, CCDC169, ISOC1, GPAT3, SLC1A3, SPRYD3, GLRX5, LINC01686, MAP3K12, ENSG00000235924, USB1, HNRNPU, CNOT6L, PANK4, OSBPL1A, VIRMA-DT, YPEL4, TRMT10A,
RGS2, KAT6A, MEGF9, LAMA2, SEPTIN11, MYLIP, AC008764.7, ENSG00000283224, LINC01353, UBE2Z, POLRMT, EIF4ENIF1, SPATC1, TBX21, RASSF5, KRT73, CLEC2D, AP000721.2, BST2, PRDX5, GALNT5, CZIB-DT, STK4-DT, IL4R, KCNN3,
EMD, SAMSN1-AS1, FIGNL1, RNU7-54P, SLC38A2-AS1, AC112721.2, DOK2, PTGS2, IFI27L1, RBSN, CFAP52, ANKRD18B, LRSAM1, CAST, UBTD1, ARSL, PCYT1A, SLC26A11, LY6K, DST, MAP7, GALNT2, RBM27, HDAC11, ALOX12B,
ARHGAP31, TFRC, UBE2Q2P2, SLC37A2, CEP41, ADGRG5, CDC42EP3, MYADM, FNDC11, MLF2, SEPTIN9, LAIR1, ZAP70, ENSG00000279119, PPP2R5C, STK11, XXYLT1, UBA3, SAMD11, LAT, TNKS2-DT, POR, ENKD1, ENSG00000246560, GAD1,
ENO3, ANTKMT, GS1-24F4.2, PLEKHO2, TNK1, APBA2, LMNB1-DT, AHR, CISD1, HIF1A, CCSER2, NEIL1, PILRB, TMEM132A, RIN1, FAM86B1, DNASE2, ALDOA, GFOD1, AL122008.1, RDH13, RRN3P1, NFIA, HERPUD1, ITPR1-DT,
GPI, HMX2, ENSG00000262810, TRIM65, ANKRD12, AC073263.1, PLPP5, ENSG00000166848, PIP4K2B, ENSG00000166272, NIN, SMARCAL1, SNX12, ENSG00000228043, SCIN, PRCP, AC020910.5, WDR37, Metazoa_SRP, KLHL20, ENSG00000237352, NOSIP, PTPN6, RRAS2, TIPE1,
EXOSC4, NUP37, SVBP, CMAHP, ENSG00000257906, EFNB1, SLC37A3, LINC00426, ETS2, MIR615, KCNG3, MTMR9LP, EEIG1, DLGAP1-AS6, ENSG00000227028, MEF2C, FHL2, LINC02285, SRSF5, ADORA2A, ABCB9, RNF122, CD82, ADCY3, ZNF239,
ACVR1C, CDH1, RAB19, IFITM1, ENSG00000229715, CACTIN-AS1, RMND1, CREBRF, HGSNAT, ENSG00000197943, FUZ, PRKRA, FABP5, GNA14, MEF2C-AS2, SNRK, PRAG1, STK11IP, EEPD1, ZNF768, AC011586.1, AC100791.2, TMEM185B, RDX, LOC124900452,
RCC2, LOC101928994, SPECC1-DT, PPP3CB-AS1, FXR1, ENSG00000257497, FUT8, TRMT44, SLC38A1, ENSG00000240535, BMF, AC021188.1, SNX5, ENSG00000269181, MIR150, MKI67, CUL7, DCK, RNF144B, PFKM, PDGFB, AL136301.1, AL592494.2, INO80C, ENSG00000245552,
ENSG00000233672, ZNF816-ZNF321P, LTB, TBC1D32, SQOR, MED20, AC020659.2, TECPR2, BRI3BP, TNFAIP3, ENSG00000257327, EGLN2, MIR762, SIGMAR1, GLB1L3, RNF157-AS1, FOXN2, TMEM217, TFDP1, IRF5, LINC01159, PES1, ATP11A, LOC105370103, CD274,
CCNO-DT, TNS4, NDRG2, RUNDC1, AGA, ENSG00000260519, TRIM59, LCP1, PUM1, GRK2, CHURC1-FNTB, ENSG00000275613, WDR11, UTP23, SCUBE2, AL590302.1, ECH1, NDUFAF3, TBC1D23, ENSG00000141858, TMEM9B, TNFRSF10B, LASP1, BCAT1, HSPA4L,
BCL9L, CSK, Z69720.1, LOC124906209, KDM6B, KIF21A, EBI3, ENSG00000271938, RTL8A, ENSG00000258101, COQ2, ZEB1, CTBP1, TMX4, DRAM1, COL6A4P1, ENSG00000257488, TRIM71, LITAF, SLC15A3, ENSG00000264545, ENSG00000269961, KCNAB2, SC5D, PARP15,
FRMD4A, NSMCE1, CTTN, G0S2, SH3RF1, ITPK1, CDKN2AIP, CAPN14, MTG1, PRR7, IL10RA, ELK3, ENSG00000280032, COQ8A, IL24, ACSL5, ARHGAP10, SDR39U1, ZRSR2, AC106795.3, MSL1, SMAD2, C1RL-AS1, ZFP36, ADSS2,
LPAR2, ERBB2, RPSA, ENSG00000232879, RNU6-1039P, LPCAT4, NOS3, INSIG2, IL2RG, GTPBP4, TCP11, ZMYM1, ENSG00000255518, MFSD11, TNF, ROM1, PSMA4, AP1S2, DEAF1, LPAR5, ADGRG6, ITGB2-AS1, FAM133A, YOD1, MAP1LC3B,
PPP1R14B-AS1, MAD1L1, GRAMD4, SEMA4A, TIAM2, P2RY8, ENSG00000115239, COX6A1, KLHL32, SESN1, PLEKHG1, RAPGEF5, YWHAQ, CHMP3, DNAJC1, ABHD15, AC242426.3, IL12A-AS1, ERGIC1, ZNF441, CCDC107, SYNCRIP, HSPB1, TTK, NSD2,
ENSG00000225981, PDE1B, LIF-AS2, MIR3190, TM6SF1, SAMD4A, KHNYN, MACIR, PDCD1, HIVEP3, SEC11A, SPON2, AP003064.2, MLST8, CEP128, FAM234A, MYCBP2-AS1, SMIM14, GNAI3, UBE4A, PHYH, ZNF33A, SNHG1, SNAPC3, ENSG00000228323,
KCNIP2-AS1, AF111169.3, AL844908.2, RPS6KA1, LINC02321, LRRC41, MCUR1, RNU11, ENSG00000272273, RAI1, ATP2A2, RUSC1, CANX, AL353593.1, SUSD3, ENSG00000158747, TSNAXIP1, ODC1, CD58, DCTD, IRF8, ICOS, EHBP1-AS1, SRC, AVPI1,
ITPR1, C21orf91, GATA3, TBCD, SKAP1, AL513211.1, ATP7A, MZT2B, SHISA5, EIF3J, CYRIB, RBBP4, RNU6-1105P, POLR3K, ABLIM1, YAF2, DNAJC10, ENSG00000273812, LMNB1, NT5DC3, ENSG00000230515, GRPEL1, LPP, CACFD1, DPAGT1,
MYCBPAP, CTSC, AL049796.1, AC017104.1, STK10, ENSG00000230641, ZSWIM6, PABPC4, ANKRD46, PDE4D, MIR3681HG, ENSG00000232090, RASD2, TANGO6, DNM1, ST6GAL1, NAA15, GFI1B, AC006449.2, SAMD10, SAMD3, ENSG00000232117, ENSG00000280852, ENSG00000281348, ZNF444,
NAMPT, LENG8, ERCC6, GPRC5C, LINC02026, CD101, NEDD4L, AC116025.2, PCBP1, ENSG00000283234, LOC105378482, YAE1-DT, MAPKAP1, DENND2D, ZNF18, RPTOR, AC009086.2, AL365436.2, SPEN, PRKCH, TMEM131, ENSG00000176124, ENSG00000242387, GXYLT1, ECE1-AS1,
PPP1R26, RCSD1, MIR1915HG, MIR6855, MIR4505, PMAIP1, LINC01163, IKBKB, ARHGEF2, RASA2, TCTN1, TEC, ENSG00000273341, CHI3L2, H2BC10, UBE2L5, AIDA, AC090617.1, SCRIB, SCD, CCDC38, AL021578.1, FRMD5, ARHGAP4, SEC23A,
LYPD5, ZBTB26, ADAMTS1, DDX60, DRC3, MORN4, CTNNA1, SH2D4A, AL353708.1, ADAMTSL4, MIR155HG, EPHB6, ATP8B4, TRAM2-AS1, ENSG00000254027, ENSG00000279340, PRKCI, NFKB2, LSG1, SCUBE1, CACNA1G, CYP2U1-AS1, ENSG00000279781, HNRNPDL, SAMD14,
PPP1R9B, ENSG00000111671, TADA2A, CLN5, CUL1, NIPAL2, ATP10D, PICALM, SOX2-OT, LRATD2, HSP90AB1, SUSD4, PHF11, NOP2, ENSG00000258633, HSD17B7, CKLF-CMTM1, RHOBTB3, TMSB10, MXD1, TBL1X, TPT1, RHOQ, EMB, CATSPER1,
ZNF280D, PDE4DIP, ABHD17C, SPG11, SLC35H1, RGS3, ITM2A, SERPINB1, CASTOR3P, ARHGEF2-AS2, RABIF, POLD4, RARG, INPP5B, ENSG00000234535, AC008280.3, LYST, TDP1, PDS5A, AC011731.1, GANC, MLKL, LINC-PINT, ENSG00000281937, ZNF491,
RPS6KA2, RNF166, ENSG00000214265, IFI30, MDM2, CDHR2, BCR, SLC33A1, ZNF580, LOC101927344, KIAA1217, MIR3165, PTPA, LINC00921, PDE4C, ENSG00000280367, LGALS1, CFAP69P1, RRAGC-DT, LINC01010, ENSG00000235522, JKAMP, SH3PXD2A, LIX1L, CABIN1,
ENSG00000280987, AL022313.2, SOCS3-DT, SMG6, CIITA, LINC01143, AP003068.3, GET4, ZC3H13, BCL2L13, AC121338.2, TNIK, NUTM2A-AS1, TPI1P2, ENSG00000228327, TIGD4, EXOSC8, CREB1, LINC01285, TRAPPC5, NOD1, HMG20B, ENSG00000223745, ENSG00000279283, CST7,
ATP1B1, GAS1, ENSG00000226856, PTPRG, CEP290, TYMP, GLUL, KDM1A, RPL7P50, PLEKHA2, TCAIM, PRCC, ASIC1, KIAA1614, CLIC1, AP001189.5, LOH12CR2, ENSG00000233246, AC009041.1, ENSG00000230612, B3GALNT2, CSF1R, WDR73, CPXM1, CALCOCO2,
ENSG00000230284, BMP2K, NALT1, NR4A3, LIMD2, PNRC1-DT, JMJD7, ENSG00000235013, GLS, ITPKB, JAML, ENSG00000272663, ATAD1, DBNDD2, SP100, CARNMT1, TIMM17A, TRAPPC8, PRKCD, ZNF516-AS1, SCAMP1-AS1, CCL28, CINP, ENSG00000263917, UBA6,
KCTD11, CDC73, PITPNB, DMRT2, ENSG00000251516, RAP2C-AS1, MAGI3, C5AR2, AL138995.1, SLC39A13, LIPE, PRXL2B, LINC01480, CATIP-AS1, PCGF5, AC034238.2, TRNAU1AP, MGAT3, KPNA3, AHSA2P, KIFC1, Y_RNA, MEIS2, CPQ, KCNN4,
TNK2, ARPP19, PPP1R21, LINC02579, MINPP1, TTC13, SNHG12, MGP, AP000757.2, AC084125.3, BIN2, DHRS9, ENSG00000278863, TSPO, ENSG00000267858, CMTM7, IL6R-AS1, RNF14, RSAD2, CR559946.1, ENSG00000267395, FDFT1, ENSG00000259003, PCBD2, EZH2,
GSDME, NR1I2, LINC00484, DAPK1, PABIR2, BAZ1A-AS1, ARHGEF4-AS1, AP001453.1, ENSG00000261348, TTC16, CIMAP1B, KRCC1, CDC42EP4, TRIM47, ENTPD6, MBLAC2, LZTS1, FAM53B-AS1, MSRB2, COX5A, ENSG00000279775, RN7SL473P, TAFAZZIN, RDH10-AS1, IFI16,
SRD5A3-AS1, ENSG00000236930, WDR90, LINC00933, PECR, BTBD1, CD81-AS1, GTF2A1-AS1, ID2-AS1, SHB, EFNA5, PLPPR3, ZNF584, TSPOAP1, AC087289.2, PPM1A, RREB1, LINC02846, ZNF320, ZBTB9, RNA5SP137, GNG5, BMP2K-DT, MIR4257, CACNB3,
RASSF8-AS1, CASP8, CACNA1A, SGCA, CDHR3, DHTKD1, ENSG00000259826, ENSG00000259700, SOCS3, KMT5C, CD28, RN7SL363P, FZD1, SS18, MGAT1, CARHSP1, CBR3, TRAF1, TCN2, TP53I3, CEP350, SLC35E4, AC090360.1, DOCK2, ENSG00000255568,
STAT3, APBB1IP, ENSG00000234261, LIME1, LRRC8C, PHPT1, CDC42, TPGS1, TMEM11, PRKAA1, HSP90AA1, SSH1, DNM1L, SLC67A1, NIBAN1, TMEM178B, PFKP, ERICH6, AL645608.1, UBA6-DT, AC004637.1, HACD3, C2CD4A, ALKBH5, KIAA0319L,
DNAJB2, PEA15, RAB43, ENSG00000225039, HACD1, CPB2-AS1, NCF4, RETREG2, CCN1, IFI44, AL445471.2, ENSG00000177337, TGIF2, GPRC5A, CHMP7, TMEM144, ISL2, EML2, LINC01231, NSUN6, DZIP3, AKTIP, PLXNC1, CTDSP2, ENSG00000273155,
MAN1C1, TESPA1, ENSG00000276185, SHMT1, ENSG00000226419, ENSG00000267990, RPSAP31, RAB30, HECW2-AS1, TIGD6, PIK3CD-AS1, ENSG00000226968, WDR26, AC099508.1, MIR23A, ENSG00000260156, GON4L, RPH3AL, YPEL3, AC211433.2, USP44, LOC101927993, ZNF443, CHST2, ENSG00000267475,
ENSG00000241641, DDIT4, KCTD7, AGAP3, ENSG00000259242, UGGT1, THRA, TNFSF14, UBB, RHOG, ENSG00000229212, CCDC106, SAMD15, TMCC2, ENSG00000235988, RPL22L1, COQ8B, LOC101926907, VGLL4, LNX2, CD96, CD247, MIR3665, AC018653.3, ENSG00000227036,
SAC3D1, BACE1, GK, RTP5, ENSG00000237092, LIMK2, JAG1, PDS5B, CRYBG1, SNX20, KIAA0040, RCN3, SPHK1, ENSG00000283233, CD52, PARVB, MAOB, FAM162A, RAB26, ANK3, PARP2, BMP8B, EPB41L1, DLGAP4-AS1, TLCD1,
TDRD3, DENND4B, AC016027.1, SPRY4, TMEM18-DT, SIX5, CDV3, PLA2G4E-AS1, PTPN18, E2F7, ENSG00000259164, ZC3H7A, LINC01271, C10orf88, AL450344.3, SPCS3-AS1, MCAM, SMARCA2, ARID5A, CCNG2, SMPD4, ZNF785, MUC20, ZNF451, CFDP1,
SNHG15, CTU1, KEAP1, AC068418.1, FDX2, NUDT14, NUB1, ST6GALNAC6, AC016405.2, KAT2B, UPK3A, XRN2, NCF2, ARHGAP5, GORAB, SORBS2-AS1, ITGA1, ZNF710, FBXO42, HMGB1, ARHGEF4, KRT7, CALM1, COX19, ATP7B,
PNP, ARHGAP11B-DT, SEMA4D, RNU6-821P, LINC01844, AL117332.1, EVA1A-AS, EVA1A, PPAN, LLGL2, DNAJC19, AL160004.1, PEX3, INPP1, SREBF2, LOC124900275, ESYT1, VIPR1, ARL6, FLII, ENSG00000279601, ITGA6, FCHO1, SYNGR2, CCDC71L,
SEC31B, EPHA1-AS1, ZCCHC2, TUBA1C, SUCLA2-AS1, AC005920.4, AC009133.2, INPP4B, NLGN1, P3H4, SLC20A2, ACTN1, FAM50B, TMEM60, PTP4A1, AC254633.1, AVPR1B-DT, LOC646548, AC021491.1, SDSL, RN7SL30P, DNAH2, DSTYK, OASL, MIR4736,
LOC105370792, POLR2H, ENSG00000228261, AC108693.2, SLC39A8, ENSG00000262481, ACAP1, EHD3, ARID4A, ENSG00000261884, RAD21-AS1, FOXP3, MARCHF7, GNL1, ANKLE1, TMEM45A, DEGS1, EIF4E, STAG1-DT, GNB5, ENSG00000237879, DUSP16, ZNF639, SNX24, ENSG00000198948,
OR7E14P, GABPB1, CZIB, ENSG00000246889, ZNF354B, JMJD6, HSPA12A, NAPA, SLC25A45, TGIF1, UNC93B1, FMNL1, KMT5A, MIR760, PSTK, AC100778.3, CHMP2B, CCDC169-SOHLH2, TSR1, CHORDC1, CHAMP1, NFKBIA, POLR3G, TESK2, NFKBID,
FAM174B, KLF10, KIF18B, ZNF75D, PIM1, ENSG00000271888, MEAK7, FOSL2, ENSG00000273047, ENSG00000264668, SIRT5, ISG20, ITPR3, CARMIL3, MICOS10-DT, BTBD3, DNAJC6, RIMS2, USP7-AS1, PA2G4, KDM2A, IL12RB1, CRAT, RASSF7, ENO1-AS1,
RPS6KA4, RGS16, ODAD1, SIRPG, CD9, TRAF3IP3, SMPD4BP, SLC16A13, SLC2A12, TMEM71, NCAPD2, OAS2, ADPGK, C5orf34, CHKA, CT70, LINC01460, STXBP5-AS1, ENSG00000260018, NCEH1, ADD3-AS1, STAU2, RNF121, VEGFA, AL136982.7,
ZFP3-DT, ACTR6, DDX19B, WDFY4, JUN, CRCP, MAPK8IP3, PTK6, ENSG00000248925, ENSG00000272277, PTGIR, MIB1, AC126696.1, CERK, ZDHHC16, ENSG00000239332, WWC3, HERPUD2, LINC01431, ENSG00000260669, TAF15, LOC101929698, ENSG00000230555, ZC2HC1C, SLC48A1,
LOC100130357, PVT1, VTRNA1-3, PIPOX, DHX30, PKD1P6, TSPAN5, ENSG00000264920, CD72, ENSG00000260233, ATP2A3, GPR35, ENSG00000257341, SFXN1, PATL2, PRCD, EHHADH, MIR6865, TRIM13, STXBP1, PIGX, GAA, SARDH, HPCAL1, ALKBH3-AS1,
ITGA5, RBM25, VTRNA2-1, MBTPS1, CHURC1, AFG3L1P, ATXN7L3, RNH1, SYTL2, SCAMP1, PTK2, LATS2, UST, ABCA2, AL078605.1, DUSP4, AMOT, SLCO4C1, USP7, MNAT1, SOCS2, LIPA, AC022509.4, GLUD1P3, DSCC1,
CLYBL, HECW2, SELENOK, PIAS2, MYH9, SLCO3A1, ENSG00000267750, DDHD2, ENSG00000253633, TUBGCP5, HDGF, ACTN1-DT, PSMA7, ZNF425, ENSG00000227508, FOXA1, SPATA13-AS1, TBC1D22A, AP1G1, CDYL, DHFR, ENSG00000260498, ZYG11A, HAUS3, FKBP1A,
TLE4, SEC16A, LOC105370670, SLC44A3, ENSG00000229666, USP2-AS1, SNRPN, ZDHHC15, RORC, MYOM2, ABCB4, ATXN7L2, ETV3, HYOU1, SLC35A2, SNHG11, MIR4276, GNA15, ZNF295-AS1, RNU5B-4P, CCDC102A, FAHD2B, SCN8A, ENSG00000257622, METTL21A,
ENSG00000213172, SH3PXD2A-AS1, TBC1D10B, ARG2, LAMB3, ENSG00000250644, GTF2E2, NAALADL2, HOOK1, AC092120.1, MRPS35, SLC16A10, AC135012.1, ENSG00000228274, UQCRC2, LINC02028, ARHGAP24, AC008738.7, RECK, PRSS23, MEAF6, PECAM1, DSCR9, PRXL2C, PTK2B,
HAGHL, NKILA, RPL31P29, SERPINH1, LINC02325, TMEM121, FOSL1, SLC25A6, AC008966.2, ENSG00000150526, OPLAH, LAX1, ZBTB18, ZBED3-AS1, XXYLT1-AS2, HPN, MIR142HG, RIPOR2, SNHG28, DDX60L, FADS2, ENSG00000214145, AC106028.2, APPL1, CYP20A1,
TLE3, SYNGAP1, LACTB, NLRX1, RABGAP1L-DT, SNORD2, LDHC, QTMAN, SLC11A2, UBC, OSBPL5, SPOCD1, HOMER1, PCLO, SMG1P5, RPL31P21, IDH1, ENSG00000282199, ALAS1, PPP1R16B, VPS9D1, SLC41A1, VASH1, PPP2R5A, CD59,
SLC35D3, AC005786.2, ENSG00000122043, MED15, PCLAF, PTPN9, TSC22D1, ENSG00000226472, PHTF1, XKR5, TSKU, SPDYA, NEURL2, AC006449.6, NIPAL4, LINC01215, LINC00506, MVB12A, LINC01359, PLXNB3, HIC1, ZNF764, PCID2, ENSG00000233008, MVP,
NPHP3, ENSG00000237854, GLUD1, BBX, SUN2, TCP11L2, CFAP73, ENSG00000272086, BPHL, NDFIP2, ZNF844, FGD6, PATZ1, RN7SKP276, AKAP8L, STC2, IL32, GFI1, EMC3, ENSG00000238123, MYOF, ARRB1, HDGFL3, ZBTB1, DNAJC18,
DYNLT4, MAN2C1, GNGT2, PDZD9, RPA3, SERP1, BCL10, ENSG00000224614, RPL23AP5, CNPPD1, FKBPL, GVQW3, ENSG00000229647, MLLT6, HACD2, TRPV2, ENSG00000271576, ENSG00000236153, TAOK3, RPS26P59, ZNF34, BIRC3, RAB11FIP4, TGFB1, BAG1,
TOM1, ADCK2, PRR5-ARHGAP8, JARID2, ERF, GNG12, XPO1, SDE2, TMEM201, FLOT1, PARP16, ATP8B3, UFM1, SMDT1, CECR2, SYK, ACOX3, MOB4, EHD1, DCAF11, ENSG00000218018, AL158071.4, ZFP41, STX16-NPEPL1, TRIP10,
WDR27, SPSB1, ZFX, PLXNA2, SNHG4, SZRD1, ENSG00000226200, IQCK, STAG2, TAPBP, LINC00877, RWDD4, C1orf216, JAZF1, WDR35-DT, FKBP5, KATNAL2, AL138762.1, B3GAT3, EPSTI1, MTAP, ATXN2L, CAPG, LAG3, RFTN1,
CEP135, CSNK1G2, RNU4ATAC, ACP1, LINC01376, STAG3L3, ENSG00000261471, TRIM26, EDEM1, N4BP1, DNAJB5, SMAD1, POLDIP3, TMEM229B, RESF1, LOC100507250, CTSW, ENSG00000277718, KCNQ1OT1, TEP1, LMBR1, SMYD4, VIM-AS1, ABHD17A, CGGBP1,
SLC35F2, SPOP, HSPA1B, PTGER2, CEP104, LYPLAL1-DT, KRABD4, AP005131.2, MIR4674, USP22, LRRC8C-DT, H2AC10P, LINC02498, AL031733.2, RAP1B, SH2D3A, LINC03033, MINDY3, F3, ATG9B, ATXN7L3-AS1, DDX59, PDCD10, PSMD13, FBXL17,
FPGT, ATXN1, AC011815.2, ZDHHC8, AC051649.1, DRD1, ENSG00000249673, ENSG00000253172, AC005355.1, COPZ2, MSH6, ITPKA, PTDSS1, METTL27, POLG, TNFRSF9, ZNF333, DAB2IP, RPL26P8, ANKRD18EP, FAM76B, PDCD6, RNA5SP155, AC104187.1, ENSG00000271040,
RFX2-AS1, RTL8B, GCNT1, ANKRD33B, KRI1, NIF3L1, MZB1, TTLL11, CAPN7, SMPD1, APRT, STMND1, CHRAC1, KARS1, ARSG, EGLN3, LINC01629, ENO1, CCDC62, ABCA7, LINC00881, UPRT, LDLRAP1, ENSG00000261416, BACH2,
ZC3H12A, VAC14, KAZN, HSD11B1, CSNK1D, UBALD1, LOC124902923, AC010735.2, DENND5B-AS1, UCKL1, YBX3, CELF2-AS1, SEPTIN1, AC010973.2, SNED1, SPOPL, GRINA, FBXO22, BAZ2A, ZNF831, ENSG00000246334, ENSG00000234336, PMEL, ERAP1, TAB3,
ENSG00000272384, WDR35, GZMB, ATP6V0E2-AS1, SMG1P3, CSRP2, CDKN2A, RGS10, NOC3L, PRMT2, FOCAD, ORAI1, ENSG00000271099, IRS2, XIST, H3P33, LOC105371899, WDR82, GUCY1B2, MYORG, MIR4322, AC112236.2, TCF7L1, TRBV7-3, CA5BP1,
MNT, ZBTB45, BCL7B, EIF2AK4, LIPT1, PNRC2, PIN4, PRPF39-DT, STOML1, ENSG00000271200, POLR3B, SLC25A44, SLC9B1, MSL2, PIKFYVE, IPMK, TRPT1, SLFN12L, ENSG00000225720, CDKN2C, PTPRE, KCNMB4, ENSG00000248121, MEPCE, DNAI3,
MYNN, IFI44L, SLC25A15, LTBP4, IQSEC1, TET3, MIR6864, PRKAR2B, HMGB3P4, ARF1, AC010198.1, FLNA, TNFRSF25, LRRC58, RAD50, CUEDC1, TMEM79, BSG, ENSG00000188185, CIC, ICE1, STKLD1, ENSG00000228201, SNORA48, CCR2,
BABAM2, AKAP13, RIPOR1, PCED1B, AMZ2, ADTRP, AL513412.1, CEBPB-AS1, LRIG1, COX11
